Organism: Rattus norvegicus
Source: Rat Genome Database disease ontology annotations
Evidence codes: ISO sequence orthology

Genes annotated directly (8):
- Ago2 (argonaute RISC catalytic component 2): ISO from ClinVar PMID:25741868
- Agxt (alanine--glyoxylate aminotransferase): ISO from ClinVar PMID:25741868
- Gnai2 (G protein subunit alpha i2): ISO from CTD PMID:17277016
- Lmna (lamin A/C): ISO from CTD PMID:10580070; ISO PMID:25469153; ISO from ClinVar PMID:25741868
- Nkx2-5 (NK2 homeobox 5): ISO PMID:16896344
- Rbm20 (RNA binding motif protein 20): ISO from ClinVar PMID:25741868
- Scn5a (sodium voltage-gated channel alpha subunit 5): ISO from ClinVar PMID:11804990
- Trpm4 (transient receptor potential cation channel, subfamily M, member 4): ISO from CTD PMID:32681584

Further genes annotated to more specific terms (7):
Creld1, Kcna5, Twnk, Irx5, Ldlr, Syne1, Kcnj16

Disease: atrioventricular block
A heart conduction disease that is characterized by the impairment of the conduction between the atria and ventricles of the heart.
Identifier: DOID:0050820
Synonyms: Atrioventricular Blocks; Atrioventricular Conduction Block; Atrioventricular Conduction Blocks; AV block; AV blocks
Parent terms: is a heart conduction disease; is a Heart Block
Child terms with annotated genes: first-degree atrioventricular block (2); third-degree atrioventricular block (5); atrial heart septal defect 7 (1)
